Organism: Homo sapiens
Source: GeneSigDB
Tissue: Lung
Study organism: Human
Platform: Custom cDNA Array
Source paper: PMID 12649203, Table1b1

Genes (29):
ACP6, ALCAM, BTF3, CCL18, CCNA2, CDH8, CNTN1, CREBL2, FGG, FOXN3, HILPDA, ITGB3BP, KLF12, MCAM, MMP17, NR1D1, NRCAM, PCDHA6, PDGFRL, PHC2, PIK3R4, PPP2CA, PSMB5, RAB10, RRM1,
TOP2A, TUBE1, TWF2, VAV3

Signature: Lung_Jimenez03_31genes
Table 1b Genes down-regulated by LKB1 expression in A549 cells a Fold change represents a ratio of signal intensity Cy5:Cy3. b ?  signal intensity is smaller than the cutoff value.
